Disease: epidermolysis bullosa with congenital localized absence of skin and deformity of nails
Species: Homo sapiens
Database: Alliance of Genome Resources disease annotations
Description: An autosomal dominant dystrophic epidermolysis bullosa characterized by severe blistering of skin and mucous membranes, congenital absence of skin on the lower extremities and congenital absence or deformity of nails that has material basis in heterozygous mutation in the COL7A1 gene on chromosome 3p21.31.
Identifier: DOID:0111347
Synonyms: EBD, Bart type; epidermolysis bullosa dystrophica, Bart type
Parent terms: is a physical disorder; is a autosomal dominant dystrophic epidermolysis bullosa
Evidence codes: IAGP association of genotype and phenotype

Associated genes (1):
- COL7A1 (collagen type VII alpha 1 chain): implicated, IAGP
